Organism: Mus musculus
Source: Gene Ontology annotations
Aspect: biological process
Evidence codes: IDA direct assay; IEA electronic annotation; IGI genetic interaction; IMP mutant phenotype; ISO sequence orthology; ISS sequence or structural similarity

Genes annotated directly (22):
- Apobec1 (apolipoprotein B mRNA editing enzyme, catalytic polypeptide 1): acts upstream of or within, IMP (occurs in intestine) PMID:15480992
- Bak1 (BCL2-antagonist/killer 1): acts upstream of or within, IMP (occurs in stomach epithelium) PMID:17068116
- Bax (BCL2-associated X protein): acts upstream of or within, IMP (occurs in stomach epithelium) PMID:17068116
- Bcl2 (B cell leukemia/lymphoma 2): acts upstream of or within, IMP (occurs in small intestine) PMID:10815637; IMP (occurs in stomach epithelium) PMID:17068116; IMP (occurs in T cell; occurs in blood) PMID:8170972; IMP (occurs in T cell; occurs in spleen) PMID:8372353; 1 more
- Brca2 (breast cancer 2, early onset): acts upstream of or within, IMP (occurs in inner cell mass) PMID:9126738; IMP PMID:9699678
- Chek2 (checkpoint kinase 2): acts upstream of or within, IDA (occurs in precursor B cell) PMID:14744935
- Dcun1d3 (defective in cullin neddylation 1 domain containing 3): involved in, ISS; IEA; ISO
- Ercc6 (excision repair cross-complementing rodent repair deficiency, complementation group 6): acts upstream of or within, IMP PMID:15340056
- Fancd2 (Fanconi anemia, complementation group D2): involved in, IEA; ISO
- Gpx1 (glutathione peroxidase 1): acts upstream of or within, IGI with Gpx1 PMID:15182862; IGI with Sod2 PMID:15182862
- Lig4 (ligase IV, DNA, ATP-dependent): acts upstream of or within, IMP (occurs in fibroblast) PMID:10911993; IMP (occurs in fibroblast) PMID:9823897
- Men1 (multiple endocrine neoplasia 1): involved in, IEA; ISO
- Pml (promyelocytic leukemia): acts upstream of or within, IMP PMID:11025664; IMP PMID:9806545
- Pnp (purine-nucleoside phosphorylase): acts upstream of or within, IMP (occurs in immature alpha-beta T cell) PMID:10859343
- Prkaa1 (protein kinase, AMP-activated, alpha 1 catalytic subunit): involved in, IMP PMID:20647423
- Prkdc (protein kinase, DNA activated, catalytic polypeptide): acts upstream of or within, IMP (occurs in fibroblast) PMID:9768755
- Ptprc (protein tyrosine phosphatase receptor type C): involved in, ISO
- Sod2 (superoxide dismutase 2, mitochondrial): acts upstream of or within, IGI with Gpx1 PMID:15182862; IGI with Sod2 PMID:15182862
- Tigar (Trp53 induced glycolysis regulatory phosphatase): acts upstream of or within, IMP PMID:23726973
- Trp53 (transformation related protein 53): acts upstream of or within, IDA (occurs in precursor B cell) PMID:14744935; IMP (occurs in stomach epithelium) PMID:17068116 | involved in, IEA; ISO
- Xrcc2 (X-ray repair complementing 2): acts upstream of or within, IMP (occurs in fibroblast) PMID:16777961
- Xrcc4 (X-ray repair complementing 4): acts upstream of or within, IMP (occurs in fibroblast) PMID:9875844

Genes annotated directly: involved in, IEA (9):
- Ccl2 (C-C motif chemokine ligand 2)
- Gata3 (GATA binding protein 3)
- Cbl (Cbl proto-oncogene)
- Polb (polymerase (DNA directed), beta)
- Smad3 (SMAD family member 3)
- Cxcl2 (C-X-C motif chemokine ligand 2)
- Ccl7 (C-C motif chemokine ligand 7)
- Top1 (topoisomerase (DNA) I)
- Tgfb1 (transforming growth factor, beta 1)

Further genes annotated to more specific terms (28):
- Rad51 (RAD51 recombinase)
- Cdkn2a (cyclin dependent kinase inhibitor 2A)
- Tspyl5 (testis-specific protein, Y-encoded-like 5)
- Hsf1 (heat shock factor 1)
- H2ax (H2A.X variant histone)
- Map3k20 (mitogen-activated protein kinase kinase kinase 20)
- Zmpste24 (zinc metallopeptidase, STE24)
- Mdm2 (MDM2 proto-oncogene)
- Gtf2h5 (general transcription factor IIH, polypeptide 5)
- Rnf4 (ring finger protein 4)
- Tlk2 (tousled-like kinase 2 (Arabidopsis))
- Bcl2l1 (BCL2-like 1)
- Xrcc5 (X-ray repair complementing 5)
- Cdkn1a (cyclin dependent kinase inhibitor 1A)
- Atm (ataxia telangiectasia mutated)
- Yap1 (yes-associated protein 1)
- Ddias (DNA damage-induced apoptosis suppressor)
- Trex1 (three prime repair exonuclease 1)
- Egr1 (early growth response 1)
- Atr (ataxia telangiectasia and Rad3 related)
- Elk1 (ETS transcription factor ELK1)
- Cyba (cytochrome b-245, alpha polypeptide)
- Wrn (Werner syndrome RecQ like helicase)
- Kdm1a (lysine (K)-specific demethylase 1A)
- Tmem109 (transmembrane protein 109)
- Xrcc6 (X-ray repair cross complementing 6)
- Hras (Hras proto-oncogene, GTPase)
- Cryab (crystallin, alpha B)

GO term: response to gamma radiation
Any process that results in a change in state or activity of a cell or an organism (in terms of movement, secretion, enzyme production, gene expression, etc.) as a result of a gamma radiation stimulus. Gamma radiation is a form of electromagnetic radiation (EMR) or light emission of a specific frequency produced from sub-atomic particle interaction, such as electron-positron annihilation and radioactive decay. Gamma rays are generally characterized as EMR having the highest frequency and energy, and also the shortest wavelength, within the electromagnetic radiation spectrum.
Identifier: GO:0010332
Parent terms: is a response to ionizing radiation
Child terms with annotated genes: cellular response to gamma radiation (30)
